QUINESTROL
Homo sapiens, DSigDB

Evidence: PubChem bioassay activity

Targets (10):
- AR (androgen receptor): Ratio Potency (uM) 7.2777 uM
- ATXN2 (ataxin 2): Potency 31.6228 uM
- CFTR (CF transmembrane conductance regulator): AC50_uM 3.31 uM
- ESR1 (estrogen receptor 1): Potency 0.0668 uM; Potency 0.674 uM; Ratio Potency (uM) 1.29291 uM
- GMNN (geminin DNA replication inhibitor): Potency 13.3359 uM
- IDH1 (isocitrate dehydrogenase (NADP(+)) 1): Potency 16.3601 uM
- ITGA4 (integrin subunit alpha 4)
- NR3C1 (nuclear receptor subfamily 3 group C member 1)
- PAFAH2 (platelet activating factor acetylhydrolase 2)
- TDP1 (tyrosyl-DNA phosphodiesterase 1): Potency 8.1995 uM; Potency 9.2 uM; Potency 13.3359 uM
